Phenotype: decreased duration of mitotic G1 phase
Species: Schizosaccharomyces pombe
Database: PomBase single-locus phenotype annotations
Description: A cellular process phenotype in which the duration of G1 phase of a mitotic cell cycle is shorter than normal.
Identifier: FYPO:0000603
Synonyms: decreased duration of G1 phase during mitotic cell cycle; decreased duration of mitotic G1 phase during vegetative growth; reduced duration of mitotic G1 phase
Parent terms: is a abnormal mitotic G1 phase progression; is a decreased duration of mitotic cell cycle phase

Genes whose perturbation gives this phenotype (2):
- lkh1 (dual-specificity): lkh1delta (deletion, Flow cytometry data) PMID:23376070
- rum1 (CDK inhibitor Rum1): rum1delta (deletion, Flow cytometry data) PMID:10036243
